Organism: Mus musculus
Source: Enrichr library MGI Mammalian Phenotype 2017
Set type: genes associated with a phenotype

Genes (10):
Acp3, Adora1, Grin2a, Lep, Mrgpre, Nipsnap1, Nos2, Ptgs1, Ptgs2, S100b

Gene list: MP:0003177 allodynia
